microRNA set: GO0008202 steroid metabolic process
Species: Homo sapiens
Database: miEAA, miRWalk GO mature

microRNAs (46):
- hsa-let-7a-5p
- hsa-let-7e-5p
- hsa-let-7f-5p
- hsa-miR-100-5p
- hsa-miR-106a-5p
- hsa-miR-10a-5p
- hsa-miR-10b-5p
- hsa-miR-1226-3p
- hsa-miR-124-3p
- hsa-miR-125b-5p
- hsa-miR-130b-3p
- hsa-miR-132-3p
- hsa-miR-142-3p
- hsa-miR-145-5p
- hsa-miR-148a-3p
- hsa-miR-155-5p
- hsa-miR-16-5p
- hsa-miR-181a-5p
- hsa-miR-181d-5p
- hsa-miR-183-5p
- hsa-miR-192-5p
- hsa-miR-193b-3p
- hsa-miR-196a-5p
- hsa-miR-199a-5p
- hsa-miR-19a-3p
- hsa-miR-19b-3p
- hsa-miR-21-5p
- hsa-miR-215-5p
- hsa-miR-23a-3p
- hsa-miR-24-3p
- hsa-miR-26b-5p
- hsa-miR-27b-3p
- hsa-miR-30a-5p
- hsa-miR-30c-5p
- hsa-miR-31-5p
- hsa-miR-335-5p
- hsa-miR-342-5p
- hsa-miR-34a-5p
- hsa-miR-375-3p
- hsa-miR-488-3p
- hsa-miR-488-5p
- hsa-miR-590-3p
- hsa-miR-615-3p
- hsa-miR-642a-5p
- hsa-miR-9-5p
- hsa-miR-98-5p
